# diphthine synthase activity

Organism: Bos taurus
Source: Gene Ontology annotations
Aspect: molecular function
Evidence codes: IEA electronic annotation

Catalysis of the reaction: 2-[(3S)-amino-3-carboxypropyl]-L-histidyl-[translation elongation factor 2] + 3 S-adenosyl-L-methionine = diphthine-[translation elongation factor 2] + 3 H+ + 3 S-adenosyl-L-homocysteine.

Genes annotated directly (1):
- DPH5 (diphthamide biosynthesis 5): enables, IEA

Identifier: GO:0004164
Parent terms: is a protein methyltransferase activity; is a S-adenosylmethionine-dependent methyltransferase activity
